PDCD6IP
Homo sapiens, miEAA, miRTarBase mature

microRNAs (6):
hsa-miR-16-5p hsa-miR-760 hsa-miR-15a-5p hsa-miR-23a-3p hsa-miR-92a-3p hsa-miR-23b-3p
